# multiple symmetric lipomatosis

Organism: Drosophila melanogaster
Source: Alliance of Genome Resources disease annotations
Evidence codes: IEA electronic annotation

A condition characterized by the growth of unencapsulated masses of ADIPOSE TISSUE symmetrically deposited around the neck, shoulders, or other sites around the body.

Associated genes (2):
- fzo (fuzzy onions): implicated via orthology, IEA based on MFN2 (Hsa)
- Marf (Mitochondrial assembly regulatory factor): implicated via orthology, IEA based on MFN2 (Hsa)

Identifier: DOID:14116
Synonyms: benign symmetrical lipomatosis; cephalothoracic lipodystrophies; cephalothoracic lipodystrophy; cervical symmetrical lipomatosis; familial benign cervical lipomatosis; Launois-Bensaude's lipomatosis
Parent terms: is a lipomatosis
